# PMC9379418-ijbsv18p5154s2.xlsx-Table S6-Table S6 Up-regulated Differential Expressed Genes From hVSMCs Treated With PCK2 siRNA

Organism: Homo sapiens
Source: Enrichr library Rummagene signatures
Set type: gene sets mined from supplementary tables of open-access papers
Resource: https://rummagene.com/

Labelled up (163):
ABCA5, ABCA9, ABCC3, ACOT1, ACOT2, ADORA2B, AGPAT5, ALDH1B1, ALG2, AMOTL2, ANGPTL4, ANKRD13A, ARRDC4, BMP6, BMPER, BNIP3L, BST1, C1QTNF5, C1R, C1S, C3, CA11, CAVIN2, CCNH, CDKN1B,
CEBPD, CEMIP, CFB, CHAC1, CNN3, COL16A1, COL3A1, COL4A1, COL5A2, COL8A1, CREG1, CTNNAL1, CTSF, CXCL12, CYBRD1, DCP2, DDIT4, DHRS3, DMD, DNAJB9, DNAJC25, DNAJC25-GNG10, DOK6, DRAM1, DYRK2,
EDN1, ERRFI1, FAM13B, FAT3, FBXO32, FBXO42, FCGRT, FGF2, FGL2, FST, FUCA1, FUT8, GABARAPL1, GABARAPL3, GLS, GPNMB, GPR176, GPRC5B, GRAMD2B, HSPA1A, HSPA1B, IFITM1, IFITM3, IFRD1, IL33,
IL6, INAFM2, INHBE, INSIG2, ISCA1, ITGA4, KCNJ2, KCTD20, KIF26B, KLF10, KRT18, KRT7, LIMK2, LMCD1, LMOD1, MAP3K8, MB21D2, MEST, MFRP, MGARP, MMP8, MTHFD2, MXI1, MYH10, NCOA4,
NEDD9, NFIL3, NIM1K, NKX3-1, NRBF2, ORMDL3, OSBPL9, OXTR, PDE5A, PDGFD, PDGFRA, PDGFRB, PFKFB4, PKDCC, PLIN2, PLPP1, PRSS23, PTGFR, PTGIS, PTGS1, RAB33A, RBM12, RBM39, RFLNA, RGS7BP,
RIOK3, RNF144B, RRAD, SAA1, SAA2, SAMTOR, SCG2, SELENOM, SERAC1, SERPINH1, SFRP4, SLC12A8, SLC39A8, SOD2, ST3GAL6, SYT15, SYT15B, TAGLN, TCAF2, TCAF2C, TCIM, TENT5A, TFPI, THBS2, THBS3,
TLR4, TMEM47, TNFRSF11B, TSC22D3, TSPAN8, TXNIP, USP54, VCAM1, VTN, YIPF5, YPEL3, ZNF395, ZNF426

Study: PMC9379418
